# Mesothelial cells, Lung

Organism: Mus musculus
Source: singleCellBase
Tissue: Lung

Markers, PMID 30824323 (2):
- Msln (mesothelin)
- Wt1 (WT1 transcription factor)

Markers, PMID 31321669 (1):
- Wt1 (WT1 transcription factor)

Markers, PMID 32317643 (1):
Msin

Markers, PMID 32461220 (1):
Msln

Papers: Adventitial Stromal Cells Define Group 2 Innate Lymphoid Cell Tissue Niches | Single-cell RNA sequencing profiling of the effects of aging on alveolar stem cells | Collagen-producing lung cell atlas identifies multiple subsets with distinct localization and relevance to fibrosis | Quantitative single-cell interactomes in normal and virus-infected Mouse lungs
